Organism: Mus musculus
Source: Mouse Genome Informatics, Mammalian Phenotype annotations of single-gene genotypes

Genes whose perturbation gives this phenotype (27):
- Akt1s1 (AKT1 substrate 1): Akt1s1<tm1.1Rrth>/Akt1s1<tm1.1Rrth> PMID:24583056
- Cacna1a (calcium channel, voltage-dependent, P/Q type, alpha 1A subunit): Cacna1a<tm1Maag>/Cacna1a<tm1Maag> PMID:22144569; Cacna1a<tm3Maag>/Cacna1a<tm3Maag> PMID:22144569; Cacna1a<tm3Maag>/Cacna1a<+> PMID:22144569
- Camk2a (calcium/calmodulin-dependent protein kinase II alpha): Camk2a<tm1Sva>/Camk2a<tm1Sva> PMID:8530541; Camk2a<tm1Sva>/Camk2a<+> PMID:8530541
- Cav1 (caveolin 1, caveolae protein): Cav1<tm1Mls>/Cav1<tm1Mls> PMID:17293479
- Cnr1 (cannabinoid receptor 1): Cnr1<tm1Map>/Cnr1<tm1Map> PMID:12427832; Cnr1<tm1Map>/Cnr1<+> PMID:12427832
- Cntf (ciliary neurotrophic factor): Cntf<tm1Vlcg>/Cntf<tm1Vlcg> PMID:22764235
- Cst3 (cystatin C): Cst3<tm1Karl>/Cst3<tm1Karl> PMID:15450354
- Entpd1 (ectonucleoside triphosphate diphosphohydrolase 1): Entpd1<tm1Djp>/Entpd1<tm1Djp> PMID:11956240
- F2rl1 (F2R like trypsin receptor 1): F2rl1<tm1Wrf>/F2rl1<tm1Wrf> PMID:15647743
- Faim2 (Fas apoptotic inhibitory molecule 2): Faim2<tm1.1Jbsc>/Faim2<tm1.1Jbsc> PMID:21209208
- Gpx1 (glutathione peroxidase 1): Gpx1<tm1Kola>/Gpx1<tm1Kola> PMID:11579147
- Gsn (gelsolin): Gsn<tm1Djk>/Gsn<tm1Djk> PMID:9927495
- Hspa12a (heat shock protein family A (Hsp70) member 12A): Hspa12a<tm1.1Zdi>/Hspa12a<tm1.1Zdi> PMID:29530582
- Hspa1b (heat shock protein family A (Hsp70) member 1B): Hspa1b<tm1Bwy>/Hspa1b<tm1Bwy> PMID:11739994
- Il10 (interleukin 10): Il10<tm1Cgn>/Il10<tm1Cgn> PMID:10947805
- Itprip (inositol 1,4,5-triphosphate receptor interacting protein): Itprip<tm1.1Snyd>/Itprip<tm1.1Snyd> PMID:20053891
- Malat1 (metastasis associated lung adenocarcinoma transcript 1 (non-coding RNA)): Malat1<tm1.2Dlsp>/Malat1<tm1.2Dlsp> PMID:28093478
- Ndrg4 (N-myc downstream regulated gene 4): Ndrg4<tm1Myta>/Ndrg4<tm1Myta> PMID:21636852
- Neil3 (nei like 3 (E. coli)): Neil3<tm1Bjor>/Neil3<tm1Bjor> PMID:22065741
- Nfe2l2 (nuclear factor, erythroid derived 2, like 2): Nfe2l2<tm1Mym>/Nfe2l2<tm1Mym> PMID:17602956
- Notch3 (notch 3): Notch3<Gt(PST033)Byg>/Notch3<Gt(PST033)Byg> PMID:18347334
- Plppr5 (phospholipid phosphatase related 5): Plppr5<em2Gpt>/Plppr5<em2Gpt> PMID:33692754
- Pspn (persephin): Pspn<tm1Bjh>/Pspn<tm1Bjh> PMID:12093930
- Ptger2 (prostaglandin E receptor 2 (subtype EP2)): Ptger2<tm1Brey>/Ptger2<tm1Brey> PMID:14715958
- Rabep2 (rabaptin, RAB GTPase binding effector protein 2): Rabep2<em1Dmar>/Rabep2<em1Dmar> PMID:36167069; Rabep2<em1Dmar>/Rabep2<+> PMID:36167069
- Slc8a3 (solute carrier family 8 (sodium/calcium exchanger), member 3): Slc8a3<tm1Sso>/Slc8a3<tm1Sso> PMID:18234895
- Stip1 (stress-induced phosphoprotein 1): Stip1<tm1.2Mamp>/Stip1<+> PMID:23729591

Phenotype: increased cerebral infarct size
increased size of necrotic area of the cerebrum resulting from a sudden insufficiency of arterial or venous blood supply
Identifier: MP:0006060
Parent terms: is a increased susceptibility to ischemic brain injury
